GOBP_REGULATION_OF_VASCULOGENESIS
Mus musculus, MSigDB 2026.2.Mm, GO biological process

regulation of vasculogenesis

Exact source: GO:2001212

Members (17):
- Adm (adrenomedullin)
- Asb4 (ankyrin repeat and SOCS box-containing 4)
- Cd34 (CD34 antigen)
- Ceacam1 (CEA cell adhesion molecule 1)
- Dsp (desmoplakin)
- Emp2 (epithelial membrane protein 2)
- Hey1 (hairy/enhancer-of-split related with YRPW motif 1)
- Hey2 (hairy/enhancer-of-split related with YRPW motif 2)
- Kdr (kinase insert domain protein receptor)
- Ramp2 (receptor (calcitonin) activity modifying protein 2)
- Rap1a (Rap1a member of RAS oncogene family)
- Rapgef2 (Rap guanine nucleotide exchange factor (GEF) 2)
- Rin2 (Ras and Rab interactor 2)
- Rras (RAS oncogene related)
- Rtn4 (reticulon 4)
- Tmem100 (transmembrane protein 100)
- Ucn2 (urocortin 2)
